Organism: Rattus norvegicus
Source: PathWhiz, Enrichment Map gene sets
Note: members projected from human orthologs

Genes (10):
Agpat1, Akr1b1, Aldh3a1, Gpam, Gpd1, Gpd2, Lipc, Lpl, Plpp1, Plpp2

Pathway: Familial Lipoprotein Lipase Deficiency
Identifier: PW000506
